GO term: amidophosphoribosyltransferase activity
Species: Gallus gallus
Database: Gene Ontology annotations
Description: Catalysis of the reaction: 5-phospho-beta-D-ribosylamine + L-glutamate + diphosphate = 5-phospho-alpha-D-ribose 1-diphosphate + L-glutamine + H2O.
Identifier: GO:0004044
Parent terms: is a pentosyltransferase activity
Aspect: molecular function
Evidence codes: EXP inferred from experiment; IBA biological aspect of ancestor; IEA electronic annotation

Genes annotated directly (1):
- PPAT (phosphoribosyl pyrophosphate amidotransferase): enables, EXP PMID:2123487; IEA; IBA
